Organism: Homo sapiens
Source: miEAA, GO Annotations indirect mature

microRNAs (83):
- hsa-miR-4486
- hsa-miR-5787
- hsa-let-7g-5p
- hsa-miR-135a-3p
- hsa-miR-29a-5p
- hsa-miR-7977
- hsa-miR-1207-5p
- hsa-miR-4508
- hsa-miR-21-5p
- hsa-miR-148a-5p
- hsa-miR-4714-5p
- hsa-miR-4778-3p
- hsa-miR-4286
- hsa-miR-548g-3p
- hsa-miR-6754-3p
- hsa-miR-3613-3p
- hsa-miR-4458
- hsa-miR-6857-5p
- hsa-miR-24-3p
- hsa-miR-670-5p
- hsa-miR-7-5p
- hsa-miR-3150a-3p
- hsa-miR-6875-3p
- hsa-miR-4284
- hsa-miR-548j-3p
- hsa-miR-3920
- hsa-miR-335-5p
- hsa-miR-3667-3p
- hsa-miR-4500
- hsa-miR-196a-5p
- hsa-miR-3652
- hsa-let-7c-5p
- hsa-let-7b-5p
- hsa-miR-5692a
- hsa-miR-4736
- hsa-miR-4650-3p
- hsa-let-7a-5p
- hsa-miR-6831-5p
- hsa-miR-633
- hsa-miR-4763-3p
- hsa-miR-6752-3p
- hsa-miR-92a-1-5p
- hsa-miR-4655-5p
- hsa-miR-4645-3p
- hsa-miR-7150
- hsa-miR-197-3p
- hsa-miR-877-3p
- hsa-miR-4505
- hsa-miR-383-3p
- hsa-miR-5584-3p
- hsa-let-7e-5p
- hsa-miR-217-5p
- hsa-miR-4450
- hsa-let-7f-5p
- hsa-miR-3178
- hsa-miR-211-5p
- hsa-miR-1-3p
- hsa-miR-6734-3p
- hsa-miR-96-5p
- hsa-miR-5197-5p
- hsa-miR-877-5p
- hsa-miR-3927-3p
- hsa-miR-6842-3p
- hsa-miR-6807-3p
- hsa-let-7d-5p
- hsa-miR-205-5p
- hsa-miR-202-3p
- hsa-miR-3124-3p
- hsa-miR-296-3p
- hsa-miR-499b-5p
- hsa-miR-6763-5p
- hsa-miR-4430
- hsa-miR-412-3p
- hsa-miR-647
- hsa-miR-450a-2-3p
- hsa-miR-98-5p
- hsa-miR-7845-5p
- hsa-miR-548av-3p
- hsa-miR-2110
- hsa-miR-6868-3p
- hsa-miR-6810-5p
- hsa-let-7i-5p
- hsa-miR-183-5p

microRNA set: negative regulation of RNA polymerase II regulatory region sequence-specific DNA binding (GO:1903026)
